YS121
Homo sapiens, Probes & Drugs

Targets (4):
- ALOX5 (arachidonate 5-lipoxygenase): biochemical pActivity 5.4; cellular pActivity 5.39
- PPARA (peroxisome proliferator activated receptor alpha): cellular pActivity 6.0
- PPARG (peroxisome proliferator activated receptor gamma): cellular pActivity 5.44
- PTGES (prostaglandin E synthase): biochemical pActivity 5.47; cellular pActivity 5.16
